Organism: Mus musculus
Source: Alliance of Genome Resources disease annotations
Evidence codes: IEA electronic annotation

Associated genes (1):
- Slc6a4 (solute carrier family 6 (neurotransmitter transporter, serotonin), member 4): marker via orthology, IEA based on SLC6A4 (Hsa)

Further genes annotated to more specific terms (2):
Cd163, Cd68

Disease: diverticulitis
An intestinal disease characterized by the formation and inflammation of diverticula within the bowel wall.
Identifier: DOID:7475
Synonyms: diverticulitides
Parent terms: is a gastroenteritis; is a intestinal disease; is a Intraabdominal Infections
Child terms with annotated genes: diverticulitis of colon (2)
